# positive regulation of neuron projection development

Organism: Mus musculus
Source: Gene Ontology annotations
Aspect: biological process
Evidence codes: IBA biological aspect of ancestor; IDA direct assay; IEA electronic annotation; IGI genetic interaction; IMP mutant phenotype; ISO sequence orthology; ISS sequence or structural similarity; NAS non-traceable author statement

Any process that increases the rate, frequency or extent of neuron projection development. Neuron projection development is the process whose specific outcome is the progression of a neuron projection over time, from its formation to the mature structure. A neuron projection is any process extending from a neural cell, such as axons or dendrites (collectively called neurites).

Genes annotated directly (58):
- Lrp6 (low density lipoprotein receptor-related protein 6): involved in, IGI with UniProtKB:P02649 (occurs in olfactory epithelium) PMID:23845000
- Tenm3 (teneurin transmembrane protein 3): involved in, IDA PMID:17478416; IMP PMID:17803360; IMP PMID:23028443; IDA PMID:29414938
- Negr1 (neuronal growth regulator 1): acts upstream of or within, IDA (positively regulates neuron projection development) PMID:22844493
- Ins1 (insulin I): acts upstream of or within, ISO
- Fbxo38 (F-box protein 38): acts upstream of or within, ISO
- Avil (advillin): involved in, IDA PMID:15247299; ISO; IEA
- Atp8a2 (ATPase, aminophospholipid transporter-like, class I, type 8A, member 2): involved in, IDA PMID:22641037
- Mir124a-2 (microRNA 124a-2): acts upstream of or within, IDA PMID:17403776
- Dynlt1b (dynein light chain Tctex-type 1B): acts upstream of or within, IMP (occurs in hippocampal neuron) PMID:17491591 | involved in, ISO
- Fgfr1 (fibroblast growth factor receptor 1): acts upstream of or within, IGI with Ncam1 (positively regulates neuron projection development) PMID:21389209 | involved in, ISO; IEA
- Gprc5b (G protein-coupled receptor, family C, group 5, member B): acts upstream of or within, IDA PMID:20436672
- Apoe (apolipoprotein E): involved in, IMP (occurs in olfactory epithelium) PMID:23845000; IEA; ISO
- Scarf1 (scavenger receptor class F, member 1): involved in, IDA PMID:15247299; IBA
- Cdc50a (cell division cycle 50 P4-ATPase accessory subunit A): involved in, IDA PMID:22641037
- Dvl1 (dishevelled segment polarity protein 1): acts upstream of or within, IMP PMID:15548427
- Ntrk2 (neurotrophic tyrosine kinase, receptor, type 2): involved in, IDA PMID:16801538
- Pla2g3 (phospholipase A2, group III): involved in, IMP PMID:17868035; IEA; ISO
- Mir124a-1 (microRNA 124a-1): acts upstream of or within, IDA PMID:17403776
- Ppp2r5b (protein phosphatase 2, regulatory subunit B', beta): acts upstream of or within, ISO PMID:19029245
- Nck1 (non-catalytic region of tyrosine kinase adaptor protein 1): acts upstream of or within, IMP PMID:19505147
- Plk5 (polo like kinase 5): involved in, IDA PMID:21245385; ISO
- Nlgn1 (neuroligin 1): involved in, NAS PMID:29504935
- Nckipsd (NCK interacting protein with SH3 domain): involved in, IMP PMID:21763308
- Plppr5 (phospholipid phosphatase related 5): involved in, IMP PMID:20032306
- Camk1d (calcium/calmodulin-dependent protein kinase ID): involved in, IMP PMID:18400360
- Rit2 (Ras-like without CAAX 2): involved in, IGI with Ngf (occurs in neuron) PMID:11877426; IDA PMID:14662747; ISS; IBA; 2 more
- Mob2 (MOB kinase activator 2): acts upstream of or within, IMP PMID:21237165
- Dab2ip (disabled 2 interacting protein): involved in, IMP PMID:23056358
- Dpysl3 (dihydropyrimidinase-like 3): involved in, ISS; ISO; IEA
- Apbb1 (amyloid beta precursor protein binding family B member 1): acts upstream of or within, ISO | involved in, ISO
- Rap1a (Rap1a member of RAS oncogene family): acts upstream of or within, IDA PMID:22732430 | involved in, ISS; ISO; IEA
- Ptn (pleiotrophin): involved in, ISS; ISO; IEA
- Lrrc7 (leucine rich repeat containing 7): involved in, IBA; ISO
- Nrxn1 (neurexin I): involved in, NAS PMID:29504935
- Trim67 (tripartite motif-containing 67): acts upstream of or within, IDA PMID:22337885; IMP PMID:22337885
- Tiam1 (T cell lymphoma invasion and metastasis 1): involved in, IDA PMID:16801538; ISO
- Fyn (Fyn proto-oncogene, Src family tyrosine kinase): acts upstream of or within, IGI with Scn1b (positively regulates neuron projection development) PMID:18354028
- Twf2 (twinfilin actin binding protein 2): involved in, IBA; IEA; ISO
- Tnn (tenascin N): involved in, IDA PMID:12812753
- Mir124a-3 (microRNA 124a-3): acts upstream of or within, IDA PMID:17403776
- Tox (thymocyte selection-associated high mobility group box): involved in, IMP PMID:25527292
- Cntn1 (contactin 1): acts upstream of or within, IGI with Scn1b PMID:18354028
- Arhgap35 (Rho GTPase activating protein 35): acts upstream of or within, IGI with Abl2 PMID:15084284 | involved in, IMP PMID:11283609
- Atp1b2 (ATPase, Na+/K+ transporting, beta 2 polypeptide): involved in, IDA (occurs in cerebellar neuron; happens during neonate stage) PMID:7504672
- Gpc2 (glypican 2 cerebroglycan): involved in, ISS; ISO; IEA
- Itga6 (integrin alpha 6): involved in, IMP PMID:15466886
- Ppp2r5d (protein phosphatase 2, regulatory subunit B', delta): acts upstream of or within, ISO PMID:19029245
- Wnt5a (WNT family member 5A): involved in, IDA PMID:21539518
- Snx3 (sorting nexin 3): involved in, IMP PMID:19576982
- Abl2 (ABL proto-oncogene 2, non-receptor tyrosine kinase): acts upstream of or within, IGI with Arhgap35 PMID:15084284 | involved in, ISO
- Prkci (protein kinase C, iota): acts upstream of or within, ISO | involved in, ISS; IEA; ISO
- Ngf (nerve growth factor): acts upstream of or within, IDA PMID:23015435; IGI with Tbx6 PMID:23015435; IGI with Gsk3b PMID:23015435; IGI with Dleu2 PMID:23015435 | involved in, IGI with Rit2 (occurs in neuron) PMID:11877426
- Bdnf (brain derived neurotrophic factor): involved in, IGI with RNAcentral:URS000055128B_10090 (occurs in sensory neuron of dorsal root ganglion) PMID:26708520
- Cd24a (CD24a antigen): acts upstream of or within, IDA (positively regulates neuron projection development) PMID:19458237; IGI with Cntn2 (positively regulates neuron projection development) PMID:19458237; IGI with Cntn1 (positively regulates neuron projection development) PMID:19458237
- Scn1b (sodium channel, voltage-gated, type I, beta): acts upstream of or within, IGI with Cntn1 (positively regulates neuron projection development) PMID:18354028; IGI with Fyn (positively regulates neuron projection development) PMID:18354028
- Ahi1 (Abelson helper integration site 1): involved in, IMP PMID:18636121
- Ins2 (insulin II): acts upstream of or within, ISO
- Reln (reelin): involved in, IMP PMID:17229826; IMP (occurs in hippocampal neuron) PMID:17229826

Genes annotated directly: involved in, ISO (66):
Gm5849, Epha3, Ube2v2, Nme1, Ntm, Ptpn5, Epor, Mapt, Ndrg4, Tsc2, Tlr2, Qki, Bcl11a, Cxcl5, Nf1, Hspa5, Adcyap1, Serpini1, Dbn1, P3h1, Ptprz1, Scarb2, Bmp4, Agt, Nox1,
Itpr1, Ankrd1, Pcp4, Baiap2, Acsl6, Itga3, Sf3a2, Creb3l2, Mtor, Fzd1, S100a9, Lyn, Itgb1, Sirt1, Adam17, Cpeb1, Dcc, Cx3cl1, Kif3c, Met, Il6, Lrp1, Hspb1, Ap2a1, Sphk1,
Cnr1, Hap1, Ppp1r9a, Serpine2, Ikbkb, Ngfr, Kidins220, Adamts1, Adam10, Marcks, Styxl1, P2ry2, Nrg1, Neu1, Htr7, Lif

Genes annotated directly: involved in, ISO; IEA (25):
Enc1, Disc1, Shoc2, Kat2b, Ntrk3, Cflar, Dmd, Atf1, Rgs2, Ddx56, Amigo1, Adnp, Nfe2l2, Ankrd27, Washc5, Rrn3, Katnb1, Epo, Rgma, Rapgef1, Ehd1, Fig4, Grn, Serpinf1, Fez1

Genes annotated directly: involved in, IEA; ISO (12):
Cbfa2t2, Ltk, Ret, Ptk6, Plxnb2, Alkal1, Plxnb3, Ptk7, Zfp804a, Ptk2b, Arf6, Ep300

Genes annotated directly: involved in, ISS; ISO (7):
Alkal2, Arsb, Camk2b, Magi2, Mark2, Nptn, Rapgef2

Genes annotated directly: involved in, ISS; IEA; ISO (10):
Camk1 Fes Fut9 Mdk Ndnf Ntrk1 Prkd1 Retreg3 Setx Stmn2

Complexes and other annotated entities (3):
- NLGN1(-SSA-SSB) - NRXN1-beta(-SS4) complex: involved in, NAS PMID:29504935
- NLGN1(+SSA+SSB) - NRXN1-beta(-SS4) complex: involved in, NAS PMID:29504935
- Tenascin-W complex: involved in, IDA PMID:12812753

Further genes annotated to more specific terms (62):
- Abl1 (Abl proto-oncogene 1, non-receptor tyrosine kinase)
- Actr2 (actin related protein 2)
- Actr3 (ARP3 actin-related protein 3)
- Afdn (afadin, adherens junction formation factor)
- Alk (anaplastic lymphoma kinase)
- Atoh7 (atonal bHLH transcription factor 7)
- Bhlhb9 (basic helix-loop-helix domain containing, class B9)
- Bmp5 (bone morphogenetic protein 5)
- Bmp7 (bone morphogenetic protein 7)
- Braf (B-Raf proto-oncogene, serine/threonine kinase)
- Caprin1 (cell cycle associated protein 1)
- Caprin2 (caprin family member 2)
- Cask (calcium/calmodulin dependent serine protein kinase)
- Clip1 (CAP-GLY domain containing linker protein 1)
- Cntf (ciliary neurotrophic factor)
- Cobl (cordon-bleu WH2 repeat)
- Crp (C-reactive protein, pentraxin-related)
- Crtc1 (CREB regulated transcription coactivator 1)
- Cttn (cortactin)
- Cux2 (cut-like homeobox 2)
- Cyfip1 (cytoplasmic FMR1 interacting protein 1)
- Dhx36 (DEAH-box helicase 36)
- Dnm1l (dynamin 1-like)
- Dock4 (dedicator of cytokinesis 4)
- Eef2k (eukaryotic elongation factor-2 kinase)
- Elavl4 (ELAV like RNA binding protein 4)
- Elmo2 (engulfment and cell motility 2)
- Ephb2 (Eph receptor B2)
- Ezh2 (enhancer of zeste 2 polycomb repressive complex 2 subunit)
- Fkbp1b (FK506 binding protein 1b)
- Flna (filamin, alpha)
- Hgf (hepatocyte growth factor)
- Igf1r (insulin-like growth factor I receptor)
- Il1rapl1 (interleukin 1 receptor accessory protein-like 1)
- Iqgap1 (IQ motif containing GTPase activating protein 1)
- Itpka (inositol 1,4,5-trisphosphate 3-kinase A)
- Kalrn (kalirin, RhoGEF kinase)
- Khdc3 (KH domain containing 3, subcortical maternal complex member)
- Lrp8 (low density lipoprotein receptor-related protein 8, apolipoprotein e receptor)
- Mapre3 (microtubule-associated protein, RP/EB family, member 3)
- Mfn1 (mitofusin 1)
- Mfn2 (mitofusin 2)
- Ndel1 (nudE neurodevelopment protein 1 like 1)
- Opa1 (OPA1, mitochondrial dynamin like GTPase)
- Pacsin1 (protein kinase C and casein kinase substrate in neurons 1)
- Pafah1b1 (platelet-activating factor acetylhydrolase, isoform 1b, subunit 1)
- Pak3 (p21 (RAC1) activated kinase 3)
- Ptprd (protein tyrosine phosphatase receptor type D)
- Pum2 (pumilio RNA-binding family member 2)
- Robo3 (roundabout guidance receptor 3)
- Rtn4 (reticulon 4)
- Sez6 (seizure related gene 6)
- Slc30a1 (solute carrier family 30 (zinc transporter), member 1)
- Srcin1 (SRC kinase signaling inhibitor 1)
- Stau2 (staufen double-stranded RNA binding protein 2)
- Stk24 (serine/threonine kinase 24)
- Tmem106b (transmembrane protein 106B)
- Tubb2b (tubulin, beta 2B class IIB)
- Vldlr (very low density lipoprotein receptor)
- Xlr3b (X-linked lymphocyte-regulated 3B)
- Xlr4b (X-linked lymphocyte-regulated 4B)
- Zdhhc15 (zinc finger, DHHC domain containing 15)

Identifier: GO:0010976
Parent terms: is a regulation of neuron projection development; is a positive regulation of cell projection organization
Regulates: positively regulates neuron projection development
Child terms with annotated genes: positive regulation of dendritic spine morphogenesis (37); positive regulation of neuron projection regeneration (17); positive regulation of dendrite development (23); positive regulation of axon guidance (3)
